# type II interferon binding

Organism: Xenopus laevis
Source: Gene Ontology annotations
Aspect: molecular function
Evidence codes: ISS sequence or structural similarity

Binding to type II interferon, also known as interferon-gamma.

Genes annotated directly (1):
- klhl20.L (kelch like family member 20 L homeolog): enables, ISS

Identifier: GO:0019964
Synonyms: IFN-gamma binding; IFNG binding
Parent terms: is a interferon binding
